Organism: Homo sapiens
Source: Enrichr library Rummagene signatures
Set type: gene sets mined from supplementary tables of open-access papers
Resource: https://rummagene.com/

Labelled up (147):
- CANX (calnexin)
- STIP1 (stress induced phosphoprotein 1)
- TRPV2 (transient receptor potential cation channel subfamily V member 2)
- RPL14 (ribosomal protein L14)
- STAT3 (signal transducer and activator of transcription 3)
- VDAC1 (voltage dependent anion channel 1)
- PIP4K2B (phosphatidylinositol-5-phosphate 4-kinase type 2 beta)
- VPS28 (VPS28 subunit of ESCRT-I)
- RAC1 (Rac family small GTPase 1)
- RARS1 (arginyl-tRNA synthetase 1)
- PLXNB2 (plexin B2)
- RRM1 (ribonucleotide reductase catalytic subunit M1)
- NUMA1 (nuclear mitotic apparatus protein 1)
- CCT5 (chaperonin containing TCP1 subunit 5)
- IGBP1C (IGBP1 family member C)
- ZMPSTE24 (zinc metallopeptidase STE24)
- SERBP1 (SERPINE1 mRNA binding protein 1)
- ATL3 (atlastin GTPase 3)
- PDCD4 (programmed cell death 4)
- PPP6C (protein phosphatase 6 catalytic subunit)
- SNRPD1 (small nuclear ribonucleoprotein D1 polypeptide)
- UQCRHL (ubiquinol-cytochrome c reductase hinge protein like)
- PSMB9 (proteasome 20S subunit beta 9)
- DDX19B (DEAD-box helicase 19B)
- NME1 (NME/NM23 nucleoside diphosphate kinase 1)
- EML4 (EMAP like 4)
- DDT (D-dopachrome tautomerase)
- AP3D1 (adaptor related protein complex 3 subunit delta 1)
- APEH (acylaminoacyl-peptide hydrolase)
- PHB2 (prohibitin 2)
- RELA (RELA proto-oncogene, NF-kB subunit)
- NSFL1C (NSFL1 cofactor)
- PLCB2 (phospholipase C beta 2)
- IGBP1 (immunoglobulin binding protein 1)
- CASP1 (caspase 1)
- PIP5K1C (phosphatidylinositol-4-phosphate 5-kinase type 1 gamma)
- NRAS (NRAS proto-oncogene, GTPase)
- IKBKB (inhibitor of nuclear factor kappa B kinase subunit beta)
- ESYT1 (extended synaptotagmin 1)
- DDX3X (DEAD-box helicase 3 X-linked)
- CALU (calumenin)
- HSP90B2P (heat shock protein 90 beta family member 2, pseudogene)
- CCDC43 (coiled-coil domain containing 43)
- CUL4B (cullin 4B)
- GIT2 (GIT ArfGAP 2)
- ATP5ME (ATP synthase membrane subunit e)
- DBI (diazepam binding inhibitor, acyl-CoA binding protein)
- ALDH9A1 (aldehyde dehydrogenase 9 family member A1)
- RPL19 (ribosomal protein L19)
- PPIF (peptidylprolyl isomerase F)
- RAF1 (Raf-1 proto-oncogene, serine/threonine kinase)
- L1CAM (L1 cell adhesion molecule)
- RRBP1 (ribosome binding protein 1)
- MYL4 (myosin light chain 4)
- CD300LF (CD300 molecule like family member f)
- DCTPP1 (dCTP pyrophosphatase 1)
- PPP1R14B (protein phosphatase 1 regulatory inhibitor subunit 14B)
- SNX18 (sorting nexin 18)
- ADRM1 (ADRM1 26S proteasome ubiquitin receptor)
- ACTL6A (actin like 6A)
- RPS15A (ribosomal protein S15a)
- RPS12 (ribosomal protein S12)
- VPS35 (VPS35 retromer complex component)
- RPS28 (ribosomal protein S28)
- UPF3B (UPF3B regulator of nonsense mediated mRNA decay)
- PIP4K2A (phosphatidylinositol-5-phosphate 4-kinase type 2 alpha)
- RPL13 (ribosomal protein L13)
- MGLL (monoglyceride lipase)
- GET3 (guided entry of tail-anchored proteins factor 3, ATPase)
- LXN (latexin)
- EXOC8 (exocyst complex component 8)
- PSMA7 (proteasome 20S subunit alpha 7)
- USP5 (ubiquitin specific peptidase 5)
- RABEP2 (rabaptin, RAB GTPase binding effector protein 2)
- MAP4 (microtubule associated protein 4)
- ITGA4 (integrin subunit alpha 4)
- RPLP2 (ribosomal protein lateral stalk subunit P2)
- PSMB10 (proteasome 20S subunit beta 10)
- SYNCRIP (synaptotagmin binding cytoplasmic RNA interacting protein)
- ATP6V1G1 (ATPase H+ transporting V1 subunit G1)
- PGM2L1 (phosphoglucomutase 2 like 1)
- STAU1 (staufen double-stranded RNA binding protein 1)
- PSMA4 (proteasome 20S subunit alpha 4)
- ACTC1 (actin alpha cardiac muscle 1)
- EIF3B (eukaryotic translation initiation factor 3 subunit B)
- PPIB (peptidylprolyl isomerase B)
- SLC44A1 (solute carrier family 44 member 1)
- SASH1 (SAM and SH3 domain containing 1)
- NAP1L1 (nucleosome assembly protein 1 like 1)
- TRAP1 (TNF receptor associated protein 1)
- DCTN2 (dynactin subunit 2)
- SARS1 (seryl-tRNA synthetase 1)
- EIF3J (eukaryotic translation initiation factor 3 subunit J)
- RAB2A (RAB2A, member RAS oncogene family)
- EIF3K (eukaryotic translation initiation factor 3 subunit K)
- SPTBN2 (spectrin beta, non-erythrocytic 2)
- SORD (sorbitol dehydrogenase)
- PHGDH (phosphoglycerate dehydrogenase)
- ETFB (electron transfer flavoprotein subunit beta)
- PSME1 (proteasome activator subunit 1)
- RPL10A (ribosomal protein L10a)
- KPNA3 (karyopherin subunit alpha 3)
- FDPS (farnesyl diphosphate synthase)
- SET (SET nuclear proto-oncogene)
- SYPL1 (synaptophysin like 1)
- FAM234A (family with sequence similarity 234 member A)
- ACACA (acetyl-CoA carboxylase alpha)
- GNA12 (G protein subunit alpha 12)
- CHMP3 (charged multivesicular body protein 3)
- RPL17 (ribosomal protein L17)
- KYNU (kynureninase)
- MYOF (myoferlin)
- DCUN1D1 (defective in cullin neddylation 1 domain containing 1)
- UQCRH (ubiquinol-cytochrome c reductase hinge protein)
- MAP3K21 (mitogen-activated protein kinase kinase kinase 21)
- VARS1 (valyl-tRNA synthetase 1)
- HSP90B1 (heat shock protein 90 beta family member 1)
- RPL22 (ribosomal protein L22)
- CCT4 (chaperonin containing TCP1 subunit 4)
- HMOX2 (heme oxygenase 2)
- ASS1 (argininosuccinate synthase 1)
- GLRX3 (glutaredoxin 3)
- USP9X (ubiquitin specific peptidase 9 X-linked)
- GFPT1 (glutamine--fructose-6-phosphate transaminase 1)
- RPS20 (ribosomal protein S20)
- TOMM34 (translocase of outer mitochondrial membrane 34)
- HPRT1 (hypoxanthine phosphoribosyltransferase 1)
- RPS13 (ribosomal protein S13)
- RPL27 (ribosomal protein L27)
- RPS9 (ribosomal protein S9)
- COPB1 (coat protein complex I subunit beta 1)
- VTA1 (vesicle trafficking 1)
- ENO2 (enolase 2)
- NUDCD2 (NudC domain containing 2)
- SETSIP (SET like protein)
- RPL18A (ribosomal protein L18a)
- RPS3 (ribosomal protein S3)
- H2AZ2 (H2A.Z variant histone 2)
- POLR2E (RNA polymerase II, I and III subunit E)
- PWP1 (PWP1 homolog, endonuclein)
- DDTL (D-dopachrome tautomerase like)
- NF2 (NF2, moesin-ezrin-radixin like (MERLIN) tumor suppressor)
- IGF1R (insulin like growth factor 1 receptor)
- GMFB (glia maturation factor beta)
- DAB2 (DAB adaptor protein 2)
- SF3A1 (splicing factor 3a subunit 1)
- RNF103-CHMP3 (RNF103-CHMP3 readthrough)

Set: PMC8724304-Table 5.xlsx-Up list-Gene Name
Study: PMC8724304
